Microcephaly (part 1 of 5)
Homo sapiens, Human Phenotype Ontology gene annotations

Head circumference below 2 standard deviations below the mean for age and gender.

Identifier: HP:0000252
Synonyms: Abnormally small cranium; Abnormally small skull; Decreased circumference of cranium; Decreased size of cranium; Decreased size of skull; Reduced head circumference
Parent terms: is a Aplasia/Hypoplasia of the cerebrum; is a Decreased head circumference
Child terms with annotated genes: Secondary microcephaly (230); Primary microcephaly (101)

Genes with this phenotype in their diseases (1317):
- AAAS: triple-A syndrome (OMIM:231550); Triple A syndrome (ORPHA:869, occasional)
- AARS1: Non-specific early-onset epileptic encephalopathy (ORPHA:442835, occasional); Trichothiodystrophy (ORPHA:33364, occasional); developmental and epileptic encephalopathy, 29 (OMIM:616339, 3/3)
- AASS: Hyperlysinemia (ORPHA:2203, frequent)
- ABCA2: intellectual developmental disorder with poor growth and with or without seizures or ataxia (OMIM:618808, 1/3)
- ACADS: Short chain acyl-CoA dehydrogenase deficiency (ORPHA:26792, very rare)
- ACADSB (acyl-CoA dehydrogenase short/branched chain): 2-methylbutyryl-CoA dehydrogenase deficiency (ORPHA:79157, very rare); 2-methylbutyryl-CoA dehydrogenase deficiency (OMIM:610006)
- ACADVL: very long chain acyl-CoA dehydrogenase deficiency (OMIM:201475, 2/3)
- ACD: dyskeratosis congenita, autosomal dominant 6 (OMIM:616553); Hoyeraal-Hreidarsson syndrome (ORPHA:3322, very frequent)
- ACE: renal tubular dysgenesis of genetic origin (OMIM:267430)
- ACO2: infantile cerebellar-retinal degeneration (OMIM:614559, 4/8)
- ACSF3 (acyl-CoA synthetase family member 3): Combined malonic and methylmalonic acidemia (ORPHA:289504, occasional)
- ACSL4: intellectual developmental disorder, X-linked 63 (OMIM:300387, 1/8)
- ACTB: Baraitser-Winter syndrome 1 (OMIM:243310); Baraitser-Winter cerebrofrontofacial syndrome (ORPHA:2995, frequent)
- ACTG1 (actin gamma 1): Baraitser-Winter cerebrofrontofacial syndrome (ORPHA:2995, frequent)
- ACTG2: Familial visceral myopathy (ORPHA:2604, occasional)
- ACTL6B: Non-specific early-onset epileptic encephalopathy (ORPHA:442835, occasional); developmental and epileptic encephalopathy, 76 (OMIM:618468, 6/11); intellectual developmental disorder with severe speech and ambulation defects (OMIM:618470, 2/10)
- ADA2: Diamond-Blackfan anemia (ORPHA:124, very rare)
- ADAMTSL1: Microcephaly-facial dysmorphism-ocular anomalies-multiple congenital anomalies syndrome (ORPHA:521445, frequent)
- ADAR (adenosine deaminase RNA specific): Aicardi-Goutières syndrome (ORPHA:51, frequent); Aicardi-Goutieres syndrome 6 (OMIM:615010, 5/14)
- ADARB1: neurodevelopmental disorder with hypotonia, microcephaly, and seizures (OMIM:618862, 4/4)
- ADAT3: intellectual disability-strabismus syndrome (OMIM:615286, 11/24); Intellectual disability-strabismus syndrome (ORPHA:363528, frequent)
- ADD3: cerebral palsy, spastic quadriplegic, 3 (OMIM:617008, 4/4)
- ADGRG1: Bilateral frontoparietal polymicrogyria (ORPHA:101070, occasional); Bilateral perisylvian polymicrogyria (ORPHA:98889, occasional)
- ADH5: AMED syndrome, digenic (OMIM:619151, 6/7)
- ADNP: Helsmoortel-Van der Aa syndrome (ORPHA:404448, very rare)
- ADPRS: neurodegeneration, childhood-onset, stress-induced, with variable ataxia and seizures (OMIM:618170, 3/5)
- ADSL: Adenylosuccinate lyase deficiency (ORPHA:46, very frequent); adenylosuccinate lyase deficiency (OMIM:103050, 5/7)
- AFF2: FRAXE intellectual disability (OMIM:309548, 1/4)
- AFF3: KINSSHIP syndrome (OMIM:619297, 11/18)
- AFF4: Cognitive impairment-coarse facies-heart defects-obesity-pulmonary involvement-short stature-skeletal dysplasia syndrome (ORPHA:444077, frequent); cognitive impairment - coarse facies - heart defects - obesity - pulmonary involvement - short stature - skeletal dysplasia syndrome (OMIM:616368, 1/3)
- AFG2A: microcephaly-intellectual disability-sensorineural hearing loss-epilepsy-abnormal muscle tone syndrome (OMIM:616577, 12/13); Microcephaly-intellectual disability-sensorineural hearing loss-epilepsy-abnormal muscle tone syndrome (ORPHA:457351, very frequent)
- AFG2B: neurodevelopmental disorder with hearing loss and spasticity (OMIM:619616, 13/25)
- AGA: aspartylglucosaminuria (OMIM:208400)
- AGGF1: Capillary-lymphatic-venous malformation with segmental distribution (ORPHA:90308, occasional)
- AGT (angiotensinogen): renal tubular dysgenesis of genetic origin (OMIM:267430)
- AGTPBP1: neurodegeneration, childhood-onset, with cerebellar atrophy (OMIM:618276, 8/13)
- AGTR1: renal tubular dysgenesis of genetic origin (OMIM:267430)
- AHCY: S-adenosylhomocysteine hydrolase deficiency (ORPHA:88618, occasional)
- AHDC1: AHDC1-related intellectual disability - obstructive sleep apnea - mild dysmorphism syndrome (OMIM:615829, 4/10)
- AHSG (alpha 2-HS glycoprotein): Alopecia-intellectual disability syndrome (ORPHA:2850, very frequent)
- AIMP1: leukodystrophy, hypomyelinating, 3 (OMIM:260600, 4/4)
- AIMP2: leukodystrophy, hypomyelinating, 17 (OMIM:618006, 4/4)
- ALDH18A1: autosomal recessive complex spastic paraplegia type 9B (OMIM:616586, 4/6); Autosomal dominant cutis laxa (ORPHA:90348, occasional); Autosomal recessive spastic paraplegia type 9B (ORPHA:447760, occasional); 1 more
- ALDH3A2: Sjögren-Larsson syndrome (ORPHA:816, very rare)
- ALDH6A1 (aldehyde dehydrogenase 6 family member A1): methylmalonate semialdehyde dehydrogenase deficiency (OMIM:614105)
- ALG1: ALG1-congenital disorder of glycosylation (OMIM:608540)
- ALG11: ALG11-congenital disorder of glycosylation (OMIM:613661, 1/2); ALG11-CDG (ORPHA:280071, frequent)
- ALG13: developmental and epileptic encephalopathy, 36 (OMIM:300884, 1/1)
- ALG2: congenital disorder of glycosylation, type Ii (OMIM:607906, 2/3); ALG2-CDG (ORPHA:79326, frequent)
- ALG3: ALG3-CDG (ORPHA:79321, frequent); ALG3-congenital disorder of glycosylation (OMIM:601110, 1/1)
- ALG9: ALG9-congenital disorder of glycosylation (OMIM:608776, 4/5); Gillessen-Kaesbach-Nishimura syndrome (OMIM:263210, 9/11)
- ALS2: amyotrophic lateral sclerosis type 2, juvenile (OMIM:205100, 2/3); Juvenile amyotrophic lateral sclerosis (ORPHA:300605, occasional)
- ALX4: frontonasal dysplasia with alopecia and genital anomaly (OMIM:613451, 1/2)
- AMFR: spastic paraplegia 89, autosomal recessive (OMIM:620379, 1/16)
- ANK1: 8p11.2 deletion syndrome (ORPHA:251066, frequent)
- ANKLE2 (ankyrin repeat and LEM domain containing 2): Autosomal recessive primary microcephaly (ORPHA:2512, very frequent)
- ANKRD11: KBG syndrome (ORPHA:2332, frequent); KBG syndrome (OMIM:148050)
- ANKRD17: Chopra-Amiel-Gordon syndrome (OMIM:619504, 7/31)
- AP1S2: syndromic X-linked intellectual disability 5 (OMIM:304340, 8/16); X-linked intellectual disability-hypotonia-facial dysmorphism-aggressive behavior syndrome (ORPHA:85329, very frequent)
- AP2M1: Epilepsy with myoclonic-atonic seizures (ORPHA:1942, very rare)
- AP3B1: Hermansky-Pudlak syndrome 2 (OMIM:608233)
- AP3B2: Non-specific early-onset epileptic encephalopathy (ORPHA:442835, occasional); developmental and epileptic encephalopathy, 48 (OMIM:617276, 9/12)
- AP3D1: Hermansky-Pudlak syndrome 10 (OMIM:617050, 1/1)
- AP4B1: Severe intellectual disability and progressive spastic paraplegia (ORPHA:280763, very frequent); hereditary spastic paraplegia 47 (OMIM:614066, 3/3)
- AP4E1: hereditary spastic paraplegia 51 (OMIM:613744, 7/10); Severe intellectual disability and progressive spastic paraplegia (ORPHA:280763, very frequent)
- AP4M1: hereditary spastic paraplegia 50 (OMIM:612936); Severe intellectual disability and progressive spastic paraplegia (ORPHA:280763, very frequent)
- AP4S1: Severe intellectual disability and progressive spastic paraplegia (ORPHA:280763, very frequent); hereditary spastic paraplegia 52 (OMIM:614067, 1/3)
- ARCN1: short stature, rhizomelic, with microcephaly, micrognathia, and developmental delay (OMIM:617164, 3/4)
- ARFGEF2: periventricular heterotopia with microcephaly, autosomal recessive (OMIM:608097)
- ARHGAP31: Adams-Oliver syndrome 1 (OMIM:100300)
- ARID1A (AT-rich interaction domain 1A): Coffin-Siris syndrome (ORPHA:1465, very rare); intellectual disability, autosomal dominant 14 (OMIM:614607, 1/3)
- ARID1B: Coffin-Siris syndrome (ORPHA:1465, very rare); 6q25.2q25.3 microdeletion syndrome (ORPHA:251056, very frequent); Coffin-Siris syndrome 1 (OMIM:135900)
- ARID2: Coffin-Siris syndrome (ORPHA:1465, very rare)
- ARPC4: developmental delay, language impairment, and ocular abnormalities (OMIM:620141, 6/7)
- ARSL: X-linked chondrodysplasia punctata 1 (OMIM:302950)
- ARVCF: 22q11.2 deletion syndrome (ORPHA:567, occasional)
- ARX: Early infantile developmental and epileptic encephalopathy (ORPHA:1934, very rare); developmental and epileptic encephalopathy, 1 (OMIM:308350, 13/13); corpus callosum agenesis-abnormal genitalia syndrome (OMIM:300004); 2 more
- ASCC3 (activating signal cointegrator 1 complex subunit 3): intellectual developmental disorder, autosomal recessive 81 (OMIM:620700, 1/8)
- ASH1L (ASH1 like histone lysine methyltransferase): intellectual developmental disorder, autosomal dominant 52 (OMIM:617796, 1/1)
- ASNS: congenital microcephaly - severe encephalopathy - progressive cerebral atrophy syndrome (OMIM:615574, 8/8)
- ASPA: Canavan disease (OMIM:271900, 2/12)
- ASPM: microcephaly 5, primary, autosomal recessive (OMIM:608716, 28/28); Autosomal recessive primary microcephaly (ORPHA:2512, very frequent)
- ASPNAT: N-acetylaspartate deficiency (OMIM:614063)
- ASXL1: Bohring-Opitz syndrome (ORPHA:97297, frequent); Bohring-Opitz syndrome (OMIM:605039, 7/7)
- ASXL3: Bainbridge-Ropers syndrome (OMIM:615485, 3/8); Bainbridge-Ropers syndrome (ORPHA:352577, frequent)
- ATM: ataxia telangiectasia (OMIM:208900, 1/2)
- ATP11A: leukodystrophy, hypomyelinating, 24 (OMIM:619851, 1/1)
- ATP13A2: Juvenile amyotrophic lateral sclerosis (ORPHA:300605, occasional)
- ATP1A2: fetal akinesia, respiratory insufficiency, microcephaly, polymicrogyria, and dysmorphic facies (OMIM:619602, 4/4); Non-specific early-onset epileptic encephalopathy (ORPHA:442835, occasional)
- ATP1A3: developmental and epileptic encephalopathy 99 (OMIM:619606, 8/16); Non-specific early-onset epileptic encephalopathy (ORPHA:442835, occasional)
- ATP5F1A: combined oxidative phosphorylation deficiency 22 (OMIM:616045, 2/2); Isolated ATP synthase deficiency (ORPHA:254913, occasional)
- ATP5F1D: Isolated ATP synthase deficiency (ORPHA:254913, occasional)
- ATP5F1E: Isolated ATP synthase deficiency (ORPHA:254913, occasional)
- ATP5MK: Isolated ATP synthase deficiency (ORPHA:254913, occasional)
- ATP5PO: Isolated ATP synthase deficiency (ORPHA:254913, occasional)
- ATP6V0A2: wrinkly skin syndrome (OMIM:278250); autosomal recessive cutis laxa type 2A (OMIM:219200)
- ATP6V1A: Non-specific early-onset epileptic encephalopathy (ORPHA:442835, occasional); developmental and epileptic encephalopathy 93 (OMIM:618012, 2/3)
- ATP6V1B2: DOORS syndrome (ORPHA:79500, occasional)
- ATP7A: Menkes disease (ORPHA:565, very frequent); Menkes disease (OMIM:309400)
- ATPAF2: Isolated ATP synthase deficiency (ORPHA:254913, occasional); mitochondrial complex V (ATP synthase) deficiency, nuclear type 1 (OMIM:604273, 1/1)
- ATR: Seckel syndrome (ORPHA:808, very frequent); Seckel syndrome 1 (OMIM:210600)
- ATRIP: Seckel syndrome (ORPHA:808, very frequent)
- ATRX: X-linked alpha-thalassemia-intellectual disability syndrome (ORPHA:847, very frequent); intellectual disability-hypotonic facies syndrome, X-linked, 1 (OMIM:309580); alpha-thalassemia/impaired intellectual development syndrome, X-linked (OMIM:301040)
- ATXN7L3: Harel-Tora neurodevelopmental syndrome (OMIM:621377, 1/8)
- AUH: 3-methylglutaconic aciduria type 1 (ORPHA:67046, occasional)
- AUTS2: Autism spectrum disorder due to AUTS2 deficiency (ORPHA:352490, frequent); autism spectrum disorder due to AUTS2 deficiency (OMIM:615834, 16/22)
- B3GALNT2: Walker-Warburg syndrome (ORPHA:899, occasional)
- B3GLCT (beta 3-glucosyltransferase): Peters plus syndrome (ORPHA:709, occasional); Peters plus syndrome (OMIM:261540, 11/49)
- B4GAT1: Walker-Warburg syndrome (ORPHA:899, occasional)
- B9D1: Meckel syndrome (ORPHA:564, very frequent)
- B9D2: Meckel syndrome (ORPHA:564, very frequent)
- BAZ1B: Williams syndrome (ORPHA:904, frequent)
- BCAP31: severe motor and intellectual disabilities-sensorineural deafness-dystonia syndrome (OMIM:300475, 4/4); Severe motor and intellectual disabilities-sensorineural deafness-dystonia syndrome (ORPHA:369939, frequent)
- BCAS3: Hengel-Maroofian-Schols syndrome (OMIM:619641, 11/13)
- BCKDK: branched-chain keto acid dehydrogenase kinase deficiency (OMIM:614923, 3/6)
- BCL11A: 2p15p16.1 microdeletion syndrome (ORPHA:261349, very frequent); Dias-Logan syndrome (OMIM:617101, 5/9)
- BCOR: Microphthalmia, Lenz type (ORPHA:568, frequent); microphthalmia, syndromic 2 (OMIM:300166, 1/11); microphthalmia, syndromic 1 (OMIM:309800)
- BCR: Distal 22q11.2 microdeletion syndrome (ORPHA:261330, frequent)
- BDNF (brain derived neurotrophic factor): WAGR syndrome (ORPHA:893, frequent)
- BICRA: Coffin-Siris syndrome 12 (OMIM:619325, 3/12)
- BLM (BLM RecQ like helicase): Bloom syndrome (OMIM:210900)
- BMP15: 46,XX gonadal dysgenesis (ORPHA:243, very rare)
- BMP4: microphthalmia with brain and digit anomalies (OMIM:607932); Microphthalmia with brain and digit anomalies (ORPHA:139471, occasional)
- BNC1: 46,XX gonadal dysgenesis (ORPHA:243, very rare)
- BPTF: neurodevelopmental disorder with dysmorphic facies and distal limb anomalies (OMIM:617755, 7/9)
- BRAT1: neonatal-onset encephalopathy with rigidity and seizures (OMIM:614498)
- BRCA1: Fanconi anemia (ORPHA:84, frequent); Fanconi anemia, complementation group S (OMIM:617883, 1/1)
- BRCA2 (BRCA2 DNA repair associated): Fanconi anemia (ORPHA:84, frequent); Fanconi anemia complementation group D1 (OMIM:605724, 3/7)
- BRD4: Cornelia de Lange syndrome 6 (OMIM:620568, 15/18); Cornelia de Lange syndrome (ORPHA:199, very frequent)
- BRF1: Cerebellar-facial-dental syndrome (ORPHA:444072, very frequent); cerebellar-facial-dental syndrome (OMIM:616202, 6/6)
- BRIP1: Fanconi anemia (ORPHA:84, frequent)
- BRPF1 (bromodomain and PHD finger containing 1): Distal deletion 3p syndrome (ORPHA:1620, frequent)
- BUB1: Mosaic variegated aneuploidy syndrome (ORPHA:1052, frequent)
- BUB1B: Mosaic variegated aneuploidy syndrome (ORPHA:1052, frequent); mosaic variegated aneuploidy syndrome 1 (OMIM:257300, 9/9)
- BUB3: Mosaic variegated aneuploidy syndrome (ORPHA:1052, frequent)
- BUD13: achalasia-progeroid syndrome (OMIM:621123, 4/5)
- BUD23: Williams syndrome (ORPHA:904, frequent)
- C2CD3 (C2 domain containing 3 centriole elongation regulator): orofaciodigital syndrome type 14 (OMIM:615948, 2/2); Orofaciodigital syndrome type 14 (ORPHA:434179, frequent)
- CACNA1A: Non-specific early-onset epileptic encephalopathy (ORPHA:442835, occasional)
- CACNA1B (calcium voltage-gated channel subunit alpha1 B): Non-specific early-onset epileptic encephalopathy (ORPHA:442835, occasional)
- CACNA1E: Early infantile developmental and epileptic encephalopathy (ORPHA:1934, very rare)
- CACNA1G (calcium voltage-gated channel subunit alpha1 G): spinocerebellar ataxia 42, early-onset, severe, with neurodevelopmental deficits (OMIM:618087, 1/4)
- CACNA2D1: developmental and epileptic encephalopathy 110 (OMIM:620149, 1/2); Non-specific early-onset epileptic encephalopathy (ORPHA:442835, occasional)
- CAMK2A (calcium/calmodulin dependent protein kinase II alpha): intellectual developmental disorder, autosomal dominant 53 (OMIM:617798, 1/14)
- CAMK2B: intellectual developmental disorder, autosomal dominant 54 (OMIM:617799, 5/10)
- CAPN15: oculogastrointestinal-neurodevelopmental syndrome (OMIM:619318, 1/5)
- CARS1: Trichothiodystrophy (ORPHA:33364, occasional); microcephaly, developmental delay, and brittle hair syndrome (OMIM:618891, 2/4)
- CARS2: combined oxidative phosphorylation defect type 27 (OMIM:616672)
- CASK: syndromic X-linked intellectual disability Najm type (OMIM:300749, 5/5); Early infantile developmental and epileptic encephalopathy (ORPHA:1934, very rare); X-linked intellectual disability, Najm type (ORPHA:163937, frequent)
- CASZ1: 1p36 deletion syndrome (ORPHA:1606, frequent)
- CBL: CBL-related disorder (OMIM:613563, 1/3)
- CC2D2A: Meckel syndrome (ORPHA:564, very frequent)
- CCDC32 (coiled-coil domain containing 32): cardiofacioneurodevelopmental syndrome (OMIM:619123, 2/2)
- CCDC47: trichohepatoneurodevelopmental syndrome (OMIM:618268, 4/4)
- CCDC8: 3M syndrome 3 (OMIM:614205, 1/3)
- CCT3: neurodevelopmental disorder with speech or visual impairment and brain hypomyelination (OMIM:621034, 2/4)
- CD96: C syndrome (OMIM:211750); C syndrome (ORPHA:1308, very frequent)
- CDC42: Takenouchi-Kosaki syndrome (ORPHA:487796, occasional)
- CDC42BPB: Chilton-Okur-Chung neurodevelopmental syndrome (OMIM:619841, 1/12)
- CDC45: Ear-patella-short stature syndrome (ORPHA:2554, very frequent)
- CDC6: Meier-Gorlin syndrome 5 (OMIM:613805, 1/1); Ear-patella-short stature syndrome (ORPHA:2554, very frequent)
- CDCA7: immunodeficiency-centromeric instability-facial anomalies syndrome 3 (OMIM:616910)
- CDH11: Branchioskeletogenital syndrome (ORPHA:1299, very frequent)
- CDK10 (cyclin dependent kinase 10): Al Kaissi syndrome (OMIM:617694, 6/9)
- CDK13: congenital heart defects, dysmorphic facial features, and intellectual developmental disorder (OMIM:617360, 3/7)
- CDK19: Non-specific early-onset epileptic encephalopathy (ORPHA:442835, occasional)
- CDK5: lissencephaly 7 with cerebellar hypoplasia (OMIM:616342)
- CDK5RAP2: microcephaly 3, primary, autosomal recessive (OMIM:604804); Autosomal recessive primary microcephaly (ORPHA:2512, very frequent)
- CDK6: Autosomal recessive primary microcephaly (ORPHA:2512, very frequent)
- CDKL5: CDKL5-deficiency disorder (ORPHA:505652, occasional); Early infantile developmental and epileptic encephalopathy (ORPHA:1934, very rare)
- CDON: Septopreoptic holoprosencephaly (ORPHA:280195, occasional); Semilobar holoprosencephaly (ORPHA:220386, frequent); Microform holoprosencephaly (ORPHA:280200, frequent); 4 more
- CDT1: Meier-Gorlin syndrome 4 (OMIM:613804, 2/7); Ear-patella-short stature syndrome (ORPHA:2554, very frequent)
- CELF2 (CUGBP Elav-like family member 2): Non-specific early-onset epileptic encephalopathy (ORPHA:442835, occasional)
- CENATAC: mosaic variegated aneuploidy syndrome 4 (OMIM:620153, 2/2)
- CENPE: Seckel syndrome (ORPHA:808, very frequent); microcephaly 13, primary, autosomal recessive (OMIM:616051, 2/2); Autosomal recessive primary microcephaly (ORPHA:2512, very frequent)
- CENPF: Stromme syndrome (OMIM:243605)
- CENPT: short stature and microcephaly with genital anomalies (OMIM:618702, 2/2)
- CEP135: Autosomal recessive primary microcephaly (ORPHA:2512, very frequent)
- CEP152 (centrosomal protein 152): Seckel syndrome (ORPHA:808, very frequent); Seckel syndrome 5 (OMIM:613823); Autosomal recessive primary microcephaly (ORPHA:2512, very frequent); 1 more
- CEP290: Meckel syndrome 4 (OMIM:611134, occasional); Meckel syndrome (ORPHA:564, very frequent)
- CEP295 (centrosomal protein 295): Seckel syndrome (ORPHA:808, very frequent)
- CEP57: Mosaic variegated aneuploidy syndrome (ORPHA:1052, frequent); mosaic variegated aneuploidy syndrome 2 (OMIM:614114, 2/4)
- CEP63: Seckel syndrome (ORPHA:808, very frequent)
- CFC1: heterotaxy, visceral, 2, autosomal (OMIM:605376, 1/3)
- CHAMP1 (chromosome alignment maintaining phosphoprotein 1): neurodevelopmental disorder with hypotonia, impaired language, and dysmorphic features (OMIM:616579, 2/5)
- CHD2: Epilepsy with myoclonic-atonic seizures (ORPHA:1942, very rare)
- CHD6: Hallermann-Streiff syndrome (ORPHA:2108, occasional)
- CHD7: CHARGE syndrome (ORPHA:138, occasional); CHARGE syndrome (OMIM:214800)
- CHD8: 14q11.2 microduplication syndrome (ORPHA:261229, frequent)
- CHKA: neurodevelopmental disorder with microcephaly, movement abnormalities, and seizures (OMIM:620023, 6/6)
- CHKB: megaconial type congenital muscular dystrophy (OMIM:602541, 6/13)
- CHN1: Duane retraction syndrome (ORPHA:233, occasional)
- CHRNA7: 15q13.3 microdeletion syndrome (ORPHA:199318, occasional)
- CHRNG: Autosomal recessive multiple pterygium syndrome (ORPHA:2990, frequent)
- CILK1 (ciliogenesis associated kinase 1): Cranioectodermal dysplasia 6 (OMIM:621337, 1/1)
- CIT: Autosomal recessive primary microcephaly (ORPHA:2512, very frequent)
- CKAP2L: Filippi syndrome (ORPHA:3255, very frequent); Filippi syndrome (OMIM:272440)
- CLCN3: neurodevelopmental disorder with hypotonia and brain abnormalities (OMIM:619512, 2/9); neurodevelopmental disorder with seizures and brain abnormalities (OMIM:619517, 4/4)
- CLCN4: intellectual disability, X-linked 49 (OMIM:300114, 1/1); CLCN4-related X-linked intellectual disability syndrome (ORPHA:485350, occasional)
- CLIP2 (CAP-Gly domain containing linker protein 2): Williams syndrome (ORPHA:904, frequent)
- CLP1: pontocerebellar hypoplasia type 10 (OMIM:615803)
- CLPB: 3-methylglutaconic aciduria, type VIIB (OMIM:616271, 10/19)
- CLPP: Perrault syndrome 3 (OMIM:614129, 3/10)
- CLTC: Non-specific early-onset epileptic encephalopathy (ORPHA:442835, occasional)
- CNKSR2: Non-specific early-onset epileptic encephalopathy (ORPHA:442835, occasional); intellectual developmental disorder, X-linked, syndromic, Houge type (OMIM:301008, 1/1)
- CNNM2: hypomagnesemia, seizures, and impaired intellectual development 1 (OMIM:616418, 2/6)
- CNTNAP1: congenital hypomyelinating neuropathy 3 (OMIM:618186)
- CNTNAP2: cortical dysplasia-focal epilepsy syndrome (OMIM:610042, 5/9)
- COG1: COG1-congenital disorder of glycosylation (OMIM:611209, 2/2)
- COG3: congenital disorder of glycosylation, type IIbb (OMIM:620546, 3/3)
- COG4: COG4-CDG (ORPHA:263501, frequent); COG4-congenital disorder of glycosylation (OMIM:613489, 1/1); Microcephalic osteodysplastic dysplasia, Saul-Wilson type (ORPHA:85172, very frequent)
- COG5: COG5-CDG (ORPHA:263487, frequent); COG5-congenital disorder of glycosylation (OMIM:613612, 6/7)
- COG6: COG6-congenital disorder of glycosylation (OMIM:614576, 7/8); Shaheen Syndrome (OMIM:615328, occasional)
- COG8 (component of oligomeric golgi complex 8): COG8-congenital disorder of glycosylation (OMIM:611182, 1/1)
- COL18A1: Knobloch syndrome 1 (OMIM:267750, 1/1)
- COL4A1: Walker-Warburg syndrome (ORPHA:899, occasional)
- COMT: 22q11.2 deletion syndrome (ORPHA:567, occasional)
- COPB1: Baralle-Macken syndrome (OMIM:619255, 5/6)
- COPB2: microcephaly 19, primary, autosomal recessive (OMIM:617800, 2/2); osteoporosis, childhood- or juvenile-onset, with developmental delay (OMIM:619884, 4/6); Autosomal recessive primary microcephaly (ORPHA:2512, very frequent)
- COX11: mitochondrial complex IV deficiency, nuclear type 23 (OMIM:620275, 1/2)
- COX15: cardioencephalomyopathy, fatal infantile, due to cytochrome c oxidase deficiency 2 (OMIM:615119)
- COX7B: linear skin defects with multiple congenital anomalies 2 (OMIM:300887, 3/4); Microphthalmia with linear skin defects syndrome (ORPHA:2556, occasional); linear skin defects with multiple congenital anomalies 1 (OMIM:309801, 1/8)
- COX8A: mitochondrial complex IV deficiency, nuclear type 15 (OMIM:619059, 1/1)
- CPAP: Seckel syndrome (ORPHA:808, very frequent); microcephaly 6, primary, autosomal recessive (OMIM:608393, 3/3); Seckel syndrome 4 (OMIM:613676, 2/2); 1 more
- CPLX1: Wolf-Hirschhorn syndrome (OMIM:194190, frequent); Wolf-Hirschhorn syndrome (ORPHA:280, very frequent)
- CPSF3: neurodevelopmental disorder with microcephaly, hypotonia, nystagmus, and seizures (OMIM:619876, 7/8)
- CPT2: carnitine palmitoyl transferase II deficiency, neonatal form (OMIM:608836)
- CREBBP: Rubinstein-Taybi syndrome due to CREBBP mutations (OMIM:180849, 7/9); Menke-Hennekam syndrome (ORPHA:592574, frequent)
- CRELD1 (CRELD disulfide isomerase 1): Jeffries-Lakhani neurodevelopmental syndrome (OMIM:620771, 6/18)
- CRIPT (CXXC repeat containing interactor of PDZ3 domain): Rothmund-Thomson syndrome type 3 (OMIM:615789, 2/2)
- CRIPTO: Septopreoptic holoprosencephaly (ORPHA:280195, occasional); Semilobar holoprosencephaly (ORPHA:220386, frequent); Microform holoprosencephaly (ORPHA:280200, frequent); 3 more
- CRKL: Distal 22q11.2 microdeletion syndrome (ORPHA:261330, frequent)
- CRPPA: Congenital muscular dystrophy without intellectual disability (ORPHA:370980, occasional); Walker-Warburg syndrome (ORPHA:899, occasional)
- CSNK2A1 (casein kinase 2 alpha 1): Okur-Chung neurodevelopmental syndrome (OMIM:617062, 3/5)
- CSPP1: Meckel syndrome (ORPHA:564, very frequent)
- CTBP1: Wolf-Hirschhorn syndrome (OMIM:194190, frequent); Wolf-Hirschhorn syndrome (ORPHA:280, very frequent)
- CTCF: CTCF-related neurodevelopmental disorder (OMIM:615502, 21/45); CTCF-related neurodevelopmental disorder (ORPHA:363611, frequent)
- CTNNB1: Intellectual disability-eye abnormalities-microcephaly-peripheral spasticity syndrome (ORPHA:404473, very frequent); Familial exudative vitreoretinopathy (ORPHA:891, occasional)
- CTNND2: Monosomy 5p syndrome (ORPHA:281, very frequent)
- CTSD: neuronal ceroid lipofuscinosis 10 (OMIM:610127, 3/4)
- CTU2: microcephaly, facial dysmorphism, renal agenesis, and ambiguous genitalia syndrome (OMIM:618142, 3/3)
- CUL3: neurodevelopmental disorder with or without autism or seizures (OMIM:619239, 1/1)
- CUL4B: X-linked intellectual disability, Cabezas type (ORPHA:85293, occasional)
- CYB5A: Autosomal recessive methemoglobinemia (ORPHA:621, occasional)
- CYB5R3: Autosomal recessive methemoglobinemia (ORPHA:621, occasional); methemoglobinemia due to deficiency of methemoglobin reductase (OMIM:250800)
- CYFIP2: Non-specific early-onset epileptic encephalopathy (ORPHA:442835, occasional); developmental and epileptic encephalopathy, 65 (OMIM:618008, 3/4)
- CYP26C1: Focal facial dermal dysplasia type IV (ORPHA:398189, frequent)
- DAG1: Walker-Warburg syndrome (ORPHA:899, occasional)
- DALRD3: Non-specific early-onset epileptic encephalopathy (ORPHA:442835, occasional); developmental and epileptic encephalopathy, 86 (OMIM:618910, 1/2)
- DBR1: Trichothiodystrophy (ORPHA:33364, occasional)
- DCC: Horizontal gaze palsy with progressive scoliosis (ORPHA:2744, frequent)
- DCHS1: Cerebrofacioarticular syndrome (ORPHA:314679, occasional)
- DCPS: Al-Raqad syndrome (OMIM:616459, 3/3)
- DDB2: Xeroderma pigmentosum (ORPHA:910, occasional)
- DDX11: Warsaw breakage syndrome (OMIM:613398, 1/1)
- DDX3X: Toriello-Carey syndrome (ORPHA:3338, occasional); intellectual disability, X-linked 102 (OMIM:300958, 2/5); X-linked intellectual disability-hypotonia-movement disorder syndrome (ORPHA:457260, frequent)
- DDX59: Orofaciodigital syndrome type 5 (ORPHA:2919, occasional); orofaciodigital syndrome V (OMIM:174300, 4/5)
- DDX6: intellectual developmental disorder with impaired language and dysmorphic facies (OMIM:618653, 2/4)
- DEAF1: Intellectual disability-epilepsy-extrapyramidal syndrome (ORPHA:468620, frequent)
- DENND5A: developmental and epileptic encephalopathy, 49 (OMIM:617281, 3/3)
- DEPDC5: Non-specific early-onset epileptic encephalopathy (ORPHA:442835, occasional)
- DGCR2 (DiGeorge syndrome critical region gene 2): velocardiofacial syndrome (OMIM:192430)
- DGCR6 (DiGeorge syndrome critical region gene 6): velocardiofacial syndrome (OMIM:192430)
- DGCR8: velocardiofacial syndrome (OMIM:192430)
- DGUOK: mitochondrial DNA depletion syndrome 3 (hepatocerebral type) (OMIM:251880)
- DHCR24: desmosterolosis (OMIM:602398, 5/10); Desmosterolosis (ORPHA:35107, very frequent)
- DHCR7: Smith-Lemli-Opitz syndrome (ORPHA:818, very frequent); Smith-Lemli-Opitz syndrome (OMIM:270400, 11/11)
- DHDDS (dehydrodolichyl diphosphate synthase subunit): Non-specific early-onset epileptic encephalopathy (ORPHA:442835, occasional)
- DHTKD1: 2-aminoadipic 2-oxoadipic aciduria (OMIM:204750, 1/2); 2-aminoadipic 2-oxoadipic aciduria (ORPHA:79154, occasional)
- DHX30: neurodevelopmental disorder with severe motor impairment and absent language (OMIM:617804)
- DHX37: neurodevelopmental disorder with brain anomalies and with or without vertebral or cardiac anomalies (OMIM:618731, 1/5)
- DHX9: intellectual developmental disorder, autosomal dominant 75 (OMIM:620988, 7/15)
- DIAPH1: progressive microcephaly-seizures-cortical blindness-developmental delay syndrome (OMIM:616632, 8/9)
- DISP1: Septopreoptic holoprosencephaly (ORPHA:280195, occasional); Semilobar holoprosencephaly (ORPHA:220386, frequent); Microform holoprosencephaly (ORPHA:280200, frequent); 3 more
